# HEPACAM

Organism: Homo sapiens
Source: miEAA, NPInter mature

microRNAs (36):
- hsa-miR-106a-3p
- hsa-miR-106b-3p
- hsa-miR-1236-3p
- hsa-miR-1248
- hsa-miR-1255a
- hsa-miR-1255b-5p
- hsa-miR-17-3p
- hsa-miR-18a-3p
- hsa-miR-1911-3p
- hsa-miR-1914-3p
- hsa-miR-195-3p
- hsa-miR-20a-3p
- hsa-miR-20b-3p
- hsa-miR-3065-3p
- hsa-miR-3181
- hsa-miR-3202
- hsa-miR-370-3p
- hsa-miR-4261
- hsa-miR-4326
- hsa-miR-488-3p
- hsa-miR-510-5p
- hsa-miR-518a-3p
- hsa-miR-519d-3p
- hsa-miR-526b-3p
- hsa-miR-527
- hsa-miR-548t-5p
- hsa-miR-556-3p
- hsa-miR-584-5p
- hsa-miR-586
- hsa-miR-601
- hsa-miR-610
- hsa-miR-665
- hsa-miR-671-3p
- hsa-miR-877-3p
- hsa-miR-93-3p
- hsa-miR-939-5p
